Organism: Homo sapiens
Source: Rat Genome Database disease ontology annotations (part 2 of 2)
Further genes annotated only to more specific terms: 2665
Evidence codes: EXP inferred from experiment; IAGP association of genotype and phenotype; IDA direct assay

Genes annotated directly, continued:
- SACS: IAGP from ClinVar PMID:18465152
- PPP5C: IAGP from ClinVar PMID:25363768
- FBXO11: IAGP from ClinVar; IAGP from ClinVar PMID:25741868
- OTUD7A: IAGP from ClinVar PMID:25741868
- ALPK3: IAGP from ClinVar PMID:21441111
- H1-4: IAGP from ClinVar PMID:25741868
- BRWD3: IAGP from ClinVar PMID:25741868
- ANK2 (ankyrin 2): EXP from CTD PMID:28191889; IAGP from ClinVar; IAGP from ClinVar PMID:18790697; 1 more
- USP9X: IAGP from ClinVar PMID:25741868
- RAB3C: IAGP from ClinVar PMID:25741868
- MECP2: EXP from CTD PMID:28191889; IAGP from ClinVar PMID:10767337; IAGP from ClinVar PMID:11007980; 2 more
- COL12A1: IAGP from ClinVar PMID:25741868
- RTTN: IAGP from ClinVar PMID:25741868
- IGF1R: IAGP from ClinVar PMID:25741868
- PABPC1: IAGP from ClinVar PMID:25741868
- ZNF496: IAGP from ClinVar PMID:25741868
- STAG1: IAGP from ClinVar PMID:25741868
- IMPDH2: IAGP from ClinVar PMID:25741868
- ABHD16A: IAGP from ClinVar PMID:25741868
- NFE2L3: IAGP from ClinVar PMID:25741868
- MICU1: IAGP from ClinVar PMID:24336167
- WWOX: IAGP from ClinVar; IAGP from ClinVar PMID:16199547; IAGP from ClinVar PMID:25741868
- RNU4-2: IAGP from ClinVar PMID:25741868
- NFIA: IAGP from ClinVar PMID:25741868
- PTPN11: EXP from CTD PMID:28191889; IAGP from ClinVar PMID:11992261
- POLR3B: IAGP from ClinVar PMID:22036172
- RNU5B-1: IAGP from ClinVar PMID:25741868
- MEF2C: EXP from CTD PMID:29942082; IAGP from ClinVar PMID:20513142; IAGP from ClinVar PMID:25741868
- UNC80: IAGP from ClinVar PMID:25741868
- HERC1: IAGP from ClinVar PMID:25741868
- NGLY1: IAGP from ClinVar PMID:25741868
- NPTN: IAGP from ClinVar PMID:25741868
- ARID1B: EXP from CTD PMID:28191889; IAGP from ClinVar PMID:25674384; IAGP from ClinVar PMID:25741868
- UNC79: IAGP from ClinVar; IAGP from ClinVar PMID:25741868
- WDR5: IAGP from ClinVar PMID:25741868
- KDM2B: IAGP from ClinVar; IAGP from ClinVar PMID:25741868; IAGP from ClinVar PMID:28492532
- BAZ2B (bromodomain adjacent to zinc finger domain 2B): IAGP from ClinVar; IAGP from ClinVar PMID:25741868
- CDC42BPB: EXP from CTD PMID:28191889; IAGP from ClinVar PMID:25741868
- ITIH6: IAGP from ClinVar PMID:25741868
- NRXN1: IAGP from ClinVar PMID:25741868
- YWHAZ: IAGP from ClinVar PMID:25741868
- FBXW7: IAGP from ClinVar PMID:25741868
- KDM6A: IAGP from ClinVar PMID:23076834; IAGP from ClinVar PMID:25741868
- PSMC5: IAGP from ClinVar PMID:25741868
- ASXL2: IAGP from ClinVar PMID:25741868
- RAI1: IAGP from ClinVar PMID:25741868
- ALDH1L2: IAGP from ClinVar PMID:25741868
- SMARCD1: IAGP from ClinVar PMID:25741868
- HECTD1: IAGP from ClinVar PMID:25741868
- FBP2: IAGP from ClinVar PMID:25741868
- GNAI1: IAGP from ClinVar; IAGP from ClinVar PMID:25741868
- SLC9A6: IAGP from ClinVar PMID:25741868
- NIPBL: IAGP from ClinVar PMID:25741868
- RALGAPB: IAGP from ClinVar PMID:25741868
- CASK: EXP from CTD PMID:28191889; IAGP from ClinVar PMID:25741868
- TBX6: IAGP from ClinVar; IAGP from ClinVar PMID:28492532
- TRIO: EXP from CTD PMID:28191889; IAGP from ClinVar; IAGP from ClinVar PMID:25741868
- PRPF8: IAGP from ClinVar; IAGP from ClinVar PMID:22039234
- NEXMIF: EXP from CTD PMID:29942082; IAGP from ClinVar PMID:25741868
- TTI1: IAGP from ClinVar PMID:25741868
- IGHMBP2: IAGP from ClinVar PMID:25741868
- MTOR: IAGP from ClinVar PMID:25741868
- GRIPAP1 (GRIP1 associated protein 1): IAGP from ClinVar PMID:25741868
- THOC2: IAGP from ClinVar; IAGP from ClinVar PMID:25741868
- NIPAL3: IAGP from ClinVar PMID:25741868
- GATAD2A: IAGP from ClinVar PMID:25741868
- ATP7A: IAGP from ClinVar PMID:25741868
- CNOT2: IAGP from ClinVar PMID:25741868
- SHMT2: IAGP from ClinVar PMID:25741868
- ZMYM2: IAGP from ClinVar; IAGP from ClinVar PMID:25741868
- GJB2: IAGP from ClinVar PMID:10376574
- DMXL2: IAGP from ClinVar PMID:25248098
- SCN2A: EXP from CTD PMID:28191889; IAGP from ClinVar PMID:25741868
- PPP2R5D: EXP from CTD PMID:28191889
- NAA10: IAGP from ClinVar PMID:25099252
- ZFHX3: IAGP from ClinVar; IAGP from ClinVar PMID:25741868
- UBAP2L: IAGP from ClinVar PMID:25741868
- LHX2: IAGP from ClinVar PMID:25741868
- TCF4: EXP from CTD PMID:28191889
- SIRT6: IAGP from ClinVar PMID:25741868
- KAT6A: IAGP from ClinVar; IAGP from ClinVar PMID:25741868
- NR2F2: IAGP from ClinVar PMID:25741868
- UBE3C: IAGP from ClinVar PMID:25741868
- CAMK2A: IAGP from ClinVar PMID:25741868
- MORC2 (MORC family CW-type zinc finger 2): IAGP from ClinVar PMID:25741868
- PGAP1: IAGP from ClinVar PMID:25741868
- CACNA1B (calcium voltage-gated channel subunit alpha1 B): IAGP from ClinVar PMID:25741868
- SMC1A: EXP from CTD PMID:29942082; IAGP from ClinVar PMID:17273969
- CACNG2 (calcium voltage-gated channel auxiliary subunit gamma 2): IAGP from ClinVar PMID:25741868
- TSPOAP1: IAGP from ClinVar PMID:25741868
- MYH10: IAGP from ClinVar; IAGP from ClinVar PMID:25003005; IAGP from ClinVar PMID:25741868
- PRKACA (protein kinase cAMP-activated catalytic subunit alpha): IAGP from ClinVar PMID:25741868
- FEM1C: IAGP from ClinVar PMID:25741868
- ZMYND8: IAGP from ClinVar PMID:23647072; IAGP from ClinVar PMID:25741868
- SETD2: EXP from CTD PMID:28191889; IAGP from ClinVar PMID:25741868
- PPM1D: EXP from CTD PMID:28191889
- NBEA: IAGP from ClinVar PMID:25741868
- TARS2: IAGP from ClinVar PMID:25741868
- CCDC15: IAGP from ClinVar PMID:25741868
- MARK2 (microtubule affinity regulating kinase 2): IAGP from ClinVar PMID:25741868
- NLGN3: IAGP from ClinVar; IAGP from ClinVar PMID:25741868
- DNMT3A: IAGP from ClinVar PMID:24614070; IAGP from ClinVar PMID:25741868
- HNRNPR: IAGP from ClinVar PMID:25741868
- TRIP12: EXP from CTD PMID:28191889; IAGP from ClinVar PMID:25741868
- DOCK8: EXP from CTD PMID:28191889
- ME2: IAGP from ClinVar PMID:25741868
- KCNT1: IAGP from ClinVar PMID:25326635; IAGP from ClinVar PMID:25741868; IAGP from ClinVar PMID:28492532
- SETD1A: IAGP from ClinVar PMID:25741868
- STXBP1: EXP from CTD PMID:28191889
- ARHGAP35: IAGP from ClinVar PMID:25741868
- ZFHX4: IAGP from ClinVar PMID:16946494; IAGP from ClinVar PMID:25741868
- SF1: IAGP from ClinVar PMID:25741868
- AFG2A: IAGP from ClinVar PMID:25741868
- CLN5: IAGP from ClinVar PMID:25741868
- NFIX: IAGP from ClinVar PMID:25741868
- SLC44A1: IAGP from ClinVar PMID:25741868
- BRSK2 (BR serine/threonine kinase 2): IAGP from ClinVar PMID:25741868
- DYNC1H1: IAGP from ClinVar; IAGP from ClinVar PMID:25741868
- PLXNA1: IAGP from ClinVar; IAGP from ClinVar PMID:34054129
- KLF7: IAGP from ClinVar PMID:17434132
- SOX6: IAGP from ClinVar PMID:25741868
- ALG8 (ALG8 alpha-1,3-glucosyltransferase): IAGP from ClinVar PMID:25741868
- SIN3B: IAGP from ClinVar PMID:25741868
- VLDLR: IAGP from ClinVar PMID:25741868
- FBXW7-AS1: IAGP from ClinVar PMID:25741868
- DSCAM: EXP from CTD PMID:28191889
- GBP5 (guanylate binding protein 5): IAGP from ClinVar PMID:25741868
- OPA1: IAGP from ClinVar PMID:25741868
- SPTBN1: IAGP from ClinVar; IAGP from ClinVar PMID:25741868
- SLC22A5: IAGP from ClinVar PMID:11001791
- KANK1: IAGP from ClinVar PMID:25741868
- CAMK2D: IAGP from ClinVar; IAGP from ClinVar PMID:25741868
- EIF4A2: IAGP from ClinVar PMID:25741868
- DDX54 (DEAD-box helicase 54): IAGP from ClinVar; IAGP from ClinVar PMID:31256877
- VAMP2: IAGP from ClinVar PMID:25741868
- KATNAL2: EXP from CTD PMID:28191889
- ITPR1: EXP from CTD PMID:28191889; IAGP from ClinVar PMID:10664581
- CHD2: EXP from CTD PMID:29942082; IAGP from ClinVar PMID:25741868
- NTRK1 (neurotrophic receptor tyrosine kinase 1): IAGP from ClinVar PMID:25741868
- CELF4: IAGP from ClinVar PMID:25741868
- FEZF2: IAGP from ClinVar PMID:25741868
- KCND2: IAGP from ClinVar; IAGP from ClinVar PMID:19171772; IAGP from ClinVar PMID:24501278; 1 more
- PPP3R1: IAGP from ClinVar PMID:25741868
- NFIB: IAGP from ClinVar; IAGP from ClinVar PMID:25741868
- BICRA: IAGP from ClinVar PMID:25741868
- TNFAIP8: IAGP from ClinVar PMID:25741868
- GIGYF1: IAGP from ClinVar; IAGP from ClinVar PMID:25741868
- SLC6A1: EXP from CTD PMID:28191889; IAGP from ClinVar PMID:25741868
- LZTR1: IAGP from ClinVar PMID:24362817
- MACF1: IAGP from ClinVar PMID:25741868
- EBF3: IAGP from ClinVar PMID:25741868
- ATP6V1A: IAGP from ClinVar PMID:25741868
- MAP3K15: IAGP from ClinVar PMID:25741868
- FOXP3: IAGP from ClinVar PMID:11137993
- FLNA (filamin A): IAGP from ClinVar PMID:25741868
- POLR2A: IAGP from ClinVar PMID:24033266; IAGP from ClinVar PMID:25741868
- ACTG1: IAGP from ClinVar PMID:22366783
- COL1A2: IAGP from ClinVar PMID:15241796
- TPO: IAGP from ClinVar PMID:11874711
- CC2D2A: IAGP from ClinVar PMID:19574260; IAGP from ClinVar PMID:19777577
- TRPM3: IAGP from ClinVar PMID:25741868
- KCNH1: EXP from CTD PMID:29942082; IAGP from ClinVar PMID:25741868
- BRD4: IAGP from ClinVar PMID:25741868
- MCM6: IAGP from ClinVar PMID:25741868
- BRAF: IAGP from ClinVar PMID:16439621
- LMAN2L: IAGP from ClinVar PMID:25741868
- TRAPPC6A: IAGP from ClinVar PMID:25741868
- TAOK2: IAGP from ClinVar PMID:25741868
- GRIN2B: EXP from CTD PMID:28191889; IAGP from ClinVar PMID:25741868
- ATP2B2 (ATPase plasma membrane Ca2+ transporting 2): IAGP from ClinVar PMID:25741868
- BTBD2: IAGP from ClinVar PMID:25741868
- PCBP1: IAGP from ClinVar PMID:25741868
- KLHL20: IAGP from ClinVar PMID:25741868
- GRID1: IAGP from ClinVar PMID:25741868
- CIC: IAGP from ClinVar; IAGP from ClinVar PMID:25741868
- NLGN4X: IAGP from ClinVar PMID:25741868
- RAB11B: IAGP from ClinVar PMID:25741868
- BBS9: IAGP from ClinVar PMID:25741868
- PSMD12: IAGP from ClinVar PMID:25741868
- MAPKAPK2: IAGP from ClinVar PMID:25741868
- PAX3: IAGP from ClinVar PMID:25741868
- ZMIZ1: IAGP from ClinVar PMID:25741868
- TCF7L2: EXP from CTD PMID:28191889; IAGP from ClinVar; IAGP from ClinVar PMID:25741868
- DICER1: IAGP from ClinVar PMID:25741868
- PDLIM4: IAGP from ClinVar PMID:25741868
- ATG4D: IAGP from ClinVar PMID:25741868
- PTEN: EXP from CTD PMID:28191889
- MYT1L: EXP from CTD PMID:28191889; IAGP from ClinVar; IAGP from ClinVar PMID:25741868
- KCNA2: IAGP from ClinVar PMID:15694325; IAGP from ClinVar PMID:25741868
- HMGB1: IAGP from ClinVar PMID:25741868
- FRA10AC1: IAGP from ClinVar PMID:25741868
- SATB2 (SATB homeobox 2): IAGP from ClinVar PMID:24884844; IAGP from ClinVar PMID:25533962; IAGP from ClinVar PMID:25741868
- GBA1: IAGP from ClinVar PMID:10796875
- CELF2: IAGP from ClinVar PMID:25741868
- KMT2E: EXP from CTD PMID:28191889; IAGP from ClinVar PMID:25741868
- CDK13 (cyclin dependent kinase 13): IAGP from ClinVar PMID:25741868
- VPS13D: IAGP from ClinVar PMID:25741868
- PAX5: EXP from CTD PMID:28191889; IAGP from ClinVar; IAGP from ClinVar PMID:35094443
- CLCN4 (Cl-/H+ antiporter 4): IAGP from ClinVar PMID:25741868
- CREBBP: IAGP from ClinVar PMID:25741868
- AUTS2: IAGP from ClinVar PMID:25741868
- UPF3B: IAGP from ClinVar PMID:25741868
- ABI2: IAGP from ClinVar PMID:25741868
- DHX16: IAGP from ClinVar; IAGP from ClinVar PMID:37664979
- AP2S1: IAGP from ClinVar PMID:25741868
- SRCAP: EXP from CTD PMID:28191889; IAGP from ClinVar PMID:25741868; IAGP from ClinVar PMID:28492532; 1 more
- ZBTB34: IAGP from ClinVar PMID:25741868
- KDM5C: IAGP from ClinVar; IAGP from ClinVar PMID:25741868
- KCNB1: IAGP from ClinVar PMID:28492532
- NAA15: IAGP from ClinVar PMID:25741868
- LRCH2: IAGP from ClinVar PMID:25741868
- LMTK1: IAGP from ClinVar PMID:25741868
- PARD3B: EXP from CTD PMID:28191889
- SPAST: EXP from CTD PMID:28191889; IAGP from ClinVar PMID:25741868
- ZMYND11: IAGP from ClinVar PMID:25741868
- CASR (calcium sensing receptor): IAGP from ClinVar PMID:25741868
- ATP11A: IAGP from ClinVar PMID:25741868
- EEF1D: IAGP from ClinVar; IAGP from ClinVar PMID:25741868
- WDR47: IAGP from ClinVar PMID:25741868
- SMARCA5: IAGP from ClinVar PMID:25741868
- HIVEP3: EXP from CTD PMID:28191889; IAGP from ClinVar PMID:25741868
- PDHA1: IAGP from ClinVar; IAGP from ClinVar PMID:10679936
- GRIA2 (glutamate ionotropic receptor AMPA type subunit 2): IAGP from ClinVar PMID:25741868
- GLDC: IAGP from ClinVar PMID:25741868
- ZNF536: IAGP from ClinVar PMID:25741868
- CLTC: IAGP from ClinVar PMID:25741868
- SETD1B (SET domain containing 1B, histone lysine methyltransferase): IAGP from ClinVar PMID:25741868
- EZH2 (enhancer of zeste 2 polycomb repressive complex 2 subunit): IAGP from ClinVar PMID:25741868
- PTPN4: IAGP from ClinVar PMID:16757948; IAGP from ClinVar PMID:25741868
- RELN: IAGP from ClinVar PMID:25741868
- MED13L: EXP from CTD PMID:28191889; IAGP from ClinVar PMID:25712080; IAGP from ClinVar PMID:25741868
- KIAA0586: IAGP from ClinVar PMID:25741868
- GNB1: IAGP from ClinVar PMID:24033266; IAGP from ClinVar PMID:25741868
- CTSF: IAGP from ClinVar PMID:25741868
- MED25: IAGP from ClinVar PMID:25741868
- PLXNB1 (plexin B1): EXP from CTD PMID:28191889
- PHF6: IAGP from ClinVar PMID:12415272
- CACNA2D3: EXP from CTD PMID:28191889
- CDKL5: EXP from CTD PMID:29942082
- FAM120A (family with sequence similarity 120 member A): IAGP from ClinVar PMID:25741868
- GRIN2A: IAGP from ClinVar; IAGP from ClinVar PMID:25741868
- FBN1: IAGP from ClinVar PMID:25741868
- PNPT1: IAGP from ClinVar PMID:11080643; IAGP from ClinVar PMID:25741868
- SCAF4: IAGP from ClinVar; IAGP from ClinVar PMID:25741868
- DENND5B: IAGP from ClinVar PMID:25741868
- PPTC7: IAGP from ClinVar PMID:25741868
- PHF2: EXP from CTD PMID:28191889; IAGP from ClinVar PMID:25741868
- KMT2C: EXP from CTD PMID:28191889; IAGP from ClinVar PMID:25741868
- KIF21B: IAGP from ClinVar; IAGP from ClinVar PMID:25741868
- TAOK3: IAGP from ClinVar PMID:25741868
- CTNNB1: EXP from CTD PMID:28191889; IAGP from ClinVar; IAGP from ClinVar PMID:23033978; 1 more
- SATB1: IAGP from ClinVar PMID:25741868
- CNKSR2: IAGP from ClinVar PMID:25741868
- ANK3 (ankyrin 3): IAGP from ClinVar PMID:25741868
- PAK1: IAGP from ClinVar PMID:25741868
- CTNND2: IAGP from ClinVar PMID:25741868
- TAF4: IAGP from ClinVar PMID:25741868
- PPP2R1A: IAGP from ClinVar PMID:25741868
- GRID2: IAGP from ClinVar PMID:25741868
- ADGRV1: IAGP from ClinVar PMID:25741868
- YY1: IAGP from ClinVar PMID:25741868
- ACADM: IAGP from ClinVar PMID:11263545; IAGP from ClinVar PMID:11346377; IAGP from ClinVar PMID:20434380
- ZEB2: IAGP from ClinVar PMID:25741868
- ADD1: IAGP from ClinVar PMID:25741868
- DDX17: IAGP from ClinVar PMID:25741868
- KDM2A: IAGP from ClinVar PMID:25741868
- DNAH14: IAGP from ClinVar; IAGP from ClinVar PMID:25741868
- ATXN2L: IAGP from ClinVar PMID:25741868
- PRMT9: IAGP from ClinVar PMID:25741868
- ALKBH8: IAGP from ClinVar PMID:25741868
- PSMF1: IAGP from ClinVar PMID:25741868
- KDM4B: IAGP from ClinVar; IAGP from ClinVar PMID:25741868
- KAT6B: IAGP from ClinVar PMID:25741868
- LMNB2: IAGP from ClinVar PMID:25741868
- SHANK1: IAGP from ClinVar PMID:10433269; IAGP from ClinVar PMID:22503632; IAGP from ClinVar PMID:25741868
- LAS1L: IAGP from ClinVar PMID:25741868
- CNKSR1: IAGP from ClinVar PMID:25741868
- CHD5: IAGP from ClinVar PMID:25741868
- CAPZA2: IAGP from ClinVar PMID:25741868
- MAST3: IAGP from ClinVar PMID:25741868
- THRA: IAGP from ClinVar PMID:25741868
- UNC13A: IAGP from ClinVar PMID:25741868
- SYNCRIP: IAGP from ClinVar; IAGP from ClinVar PMID:25741868
- POLRMT: IAGP from ClinVar PMID:25741868

Genes annotated directly: IAGP from ClinVar (52):
ABL1 ARX ASXL1 BCL11A BPTF CACNA1D CDH4 CNNM2 COL11A1 DDX10 DHX34 DNHD1 DPP6 DYNLT4 FBN2 FMN2 GABRA1 GATAD2B GPT2 HCFC1 HDAC4 HIVEP2 HUWE1 IQSEC1 IRF2BPL
JARID2 KANSL1 KCTD7 KDM6B MN1 MSL3 NFE2L2 NUS1 PAK3 PDS5A PHACTR1 PLEKHG2 POU3F3 PRMT7 PTPN6 PTPRQ SENP8 SMARCAD1 SMG7 SRRM1 TAF8 TFAP2A TP73 TTBK1 U2AF2
WNK3 ZBTB18

Disease: Neurodevelopmental Disorders
These are a group of conditions with onset in the developmental period. The disorders typically manifest early in development, often before the child enters grade school, and are characterized by developmental deficits that produce impairments of personal, social, academic, or occupational functioning. (From DSM-V).
Identifier: DOID:9004429
Synonyms: child mental disorder; child mental disorders; disorders usually diagnosed in infancy, childhood or adolescence; Mental Disorders Diagnosed in Childhood; NEURODEVELOPMENTAL ABNORMALITY; neurodevelopmental disorder
Parent terms: is a disease of mental health; is a Developmental Disease
Child terms with annotated genes: pervasive developmental disorder (1499); hypomyelinating leukodystrophy 8 (2); neuronal ceroid lipofuscinosis 15 (1); neurodevelopmental disorder with cataracts, poor growth, and dysmorphic facies (1); Hengel-Maroofian-Schols syndrome (1); neurodevelopmental disorder with short stature, prominent forehead, and feeding difficulties (1); neurodevelopmental disorder with hypotonia and speech delay (1); Halperin-Birk syndrome (1); neurodevelopmental disorder with cardiomyopathy, spasticity, and brain abnormalities (1); neurodevelopmental disorder with seizures and gingival overgrowth (1); Nil-Deshwar neurodevelopmental syndrome (1); STAD syndrome (1); leukodystrophy and cerebellar atrophy (1); neurodevelopmental disorder with ataxia and brain abnormalities (1); neurodevelopmental disorder with hypotonia, poor growth, dysmorphic facies, and agammaglobulinemia (1); Tayoun-Maawali syndrome (1); aplasia cutis-enamel dysplasia syndrome (1); congenital myelofibrosis with anemia, neutropenia, developmental delay, and ocular abnormalities (1); neurodevelopmental disorder with regression, abnormal movements, loss of speech, and seizures (1); Harel-Yoon syndrome (1); Stolerman neurodevelopmental syndrome (2); Alkuraya-Kucinskas syndrome (1); Shukla-Vernon syndrome (1); neurodevelopmental disorder with involuntary movements (2); intellectual disability (1825); separation anxiety disorder (2); communication disorder (501); stereotypic movement disorder (85); tic disorder (21); mutism (16); learning disability (172); NEURODEVELOPMENTAL DISORDER WITH HYPERKINETIC MOVEMENTS AND DYSKINESIA (1); NEURODEVELOPMENTAL DISORDER WITH HYPOTONIA, SEIZURES, AND ABSENT LANGUAGE (3); Neurodevelopmental Disorder with Impaired Speech and Hyperkinetic Movements (1); Khan-Khan-Katsanis Syndrome (1); NEURODEVELOPMENTAL DISORDER WITH MICROCEPHALY, SEIZURES, AND NEONATAL CHOLESTASIS (1); Lopes-Maciel-Rodan Syndrome (1); Neurodevelopmental Disorder with Seizures and Speech and Walking Impairment (1); Neurodevelopmental Disorder with Microcephaly, Epilepsy, and Hypomyelination (1); ENDOVE SYNDROME, LIMB-BRAIN TYPE (1); CEBALID Syndrome (2); NEURODEVELOPMENTAL DISORDER WITH DYSMORPHIC FACIES, SLEEP DISTURBANCE, AND BRAIN ABNORMALITIES (1); Neurodevelopmental Disorder with Growth Retardation, Dysmorphic Facies, and Corpus Callosum Abnormalities (1); USMANI-RIAZUDDIN SYNDROME, AUTOSOMAL DOMINANT (1); NEURODEVELOPMENTAL DISORDER WITH HYPOTONIA AND VARIABLE INTELLECTUAL AND BEHAVIORAL ABNORMALITIES (3); DWORSCHAK-PUNETHA NEURODEVELOPMENTAL SYNDROME (1); LI-GHORBANI-WEISZ-HUBSHMAN SYNDROME (1); NEURODEVELOPMENTAL DISORDER WITH DYSMORPHIC FACIES AND DISTAL SKELETAL ANOMALIES (1); Neurodevelopmental Disorder with Seizures and Brain Abnormalities (1); Hao-Fountain Syndrome (2); Immunoskeletal Dysplasia with Neurodevelopmental Abnormalities (1); Neurodevelopmental Disorder with Hypotonia and Cerebellar Atrophy, with or without Seizures (1); neurodevelopmental disorder with microcephaly, arthrogryposis, and structural brain anomalies (6); NEURODEVELOPMENTAL DISORDER WITH CEREBRAL ATROPHY AND VARIABLE FACIAL DYSMORPHISM (1); Nabais Sa-de Vries Syndrome, Type 1 (1); NEURODEVELOPMENTAL DISORDER WITH HYPOTONIA AND DYSMORPHIC FACIES (1); NEURODEVELOPMENTAL DISORDER WITH DYSMORPHIC FACIES AND SKELETAL AND BRAIN ABNORMALITIES (1); NEURODEVELOPMENTAL DISORDER WITH HEARING LOSS AND SPASTICITY (1); Okur-Chung Neurodevelopmental Syndrome (1); NEURODEVELOPMENTAL DISORDER WITH ABSENT LANGUAGE AND VARIABLE SEIZURES (1)
